# granular component

Organism: Macaca mulatta
Source: Gene Ontology annotations
Aspect: cellular component
Evidence codes: IEA electronic annotation; ISS sequence or structural similarity

A structure found in the nucleolus, which contains nearly completed preribosomal particles destined for the cytoplasm.

Genes annotated directly (3):
- CDKN2AIP (CDKN2A interacting protein): located in, IEA
- CLEC3B (C-type lectin domain family 3 member B): located in, IEA; ISS
- RRP1B (ribosomal RNA processing 1B): located in, IEA

Identifier: GO:0001652
Parent terms: is a cellular anatomical structure; part of nucleolus
